cellular response to acidic pH
Homo sapiens, Harmonizome dataset GO Biological Process Annotations 2023

Any process that results in a change in state or activity of a cell (in terms of movement, secretion, enzyme production, gene expression, etc.) as a result of a pH stimulus with pH < 7. pH is a measure of the acidity or basicity of an aqueous solution. (Gene Ontology, GO_0071468)

Link: http://amigo.geneontology.org/amigo/term/GO_0071468
Set type: biological process
Association: gene-biological process associations from curated gene annotations
Measurement: association by literature curation

Genes (13):
AQP10 CHP1 SLC9A1 PKD1L3 SCNN1B RAB11FIP5 TRPV1 RAB11B SCNN1G PKD2L1 SCNN1A SCNN1D NOX1
